nuclear mRNA surveillance of spliceosomal pre-mRNA splicing
Aspergillus nidulans FGSC A4, Gene Ontology annotations

The set of processes involved in identifying and degrading incorrectly spliced pre-mRNAs within the nucleus.

Identifier: GO:0071030
Synonyms: nuclear mRNA quality control of incorrectly spliced pre-mRNA; nuclear RNA catabolic process of incorrectly spliced pre-mRNA
Parent terms: is a nuclear mRNA surveillance
Aspect: biological process
Evidence codes: IBA biological aspect of ancestor

Genes annotated directly (1):
- ANIA_01178 (mago nashi family protein): involved in, IBA
